Organism: Homo sapiens
Source: Harmonizome dataset DISEASES Experimental Gene-Disease Association Evidence Scores
Set type: disease
Association: gene-disease associations by integrating evidence from experimental studies
Measurement: genetic association by data aggregation from genome-wide association and other genetic association studies

Genes (2):
CTNNA3, MLLT3

Gene list: pneumonia
A lung disease that involves lung parenchyma or alveolar inflammation and abnormal alveolar filling with fluid (consolidation and exudation). It results from a variety of causes including infection with bacteria, viruses, fungi or parasites, and chemical or physical injury to the lungs. It is accompanied by fever, chills, cough, and difficulty in breathing. (Experimental Factor Ontology, EFO_0003106)
